IRES-dependent viral translational initiation
Homo sapiens, Gene Ontology annotations

Process by which viral mRNA translation is initiated, where a domain in the 5' untranslated region (UTR) of the viral mRNA called an internal ribosome entry site (IRES) binds the host 43S preinitiation complex, circumventing regular cap-dependent translation initiation.

Identifier: GO:0075522
Parent terms: is a viral process; part of viral translation
Aspect: biological process
Evidence codes: IDA direct assay; IMP mutant phenotype

Genes annotated directly (11):
- EIF3F (eukaryotic translation initiation factor 3 subunit F): involved in, IDA PMID:9573242
- DENR (density regulated re-initiation and release factor): involved in, IDA PMID:20713520
- MCTS1 (MCTS1 re-initiation and release factor): involved in, IDA PMID:20713520
- SSB (small RNA binding exonuclease protection factor La): involved in, IDA PMID:12384597
- EIF3B (eukaryotic translation initiation factor 3 subunit B): involved in, IDA PMID:9573242
- PTBP1 (polypyrimidine tract binding protein 1): involved in, IDA PMID:17947529; IMP PMID:21518806
- EIF3A (eukaryotic translation initiation factor 3 subunit A): involved in, IDA PMID:23766293; IDA PMID:24357634; IDA PMID:9573242
- EIF2D (eukaryotic translation initiation factor 2D): involved in, IDA PMID:20713520
- CSDE1 (cold shock domain containing E1): involved in, IDA PMID:17947529
- EIF3D (eukaryotic translation initiation factor 3 subunit D): involved in, IDA PMID:9573242
- PCBP2 (poly(rC) binding protein 2): involved in, IDA PMID:12414943
